GO term: D-glucuronate transmembrane transporter activity
Species: Mus musculus
Database: Gene Ontology annotations
Description: Enables the transfer of D-glucuronate, the D-enantiomer of glucuronate, from one side of a membrane to the other.
Identifier: GO:0042880
Parent terms: is a glucuronate transmembrane transporter activity
Aspect: molecular function
Evidence codes: IEA electronic annotation; IMP mutant phenotype; ISO sequence orthology

Genes annotated directly (1):
- Slc17a5 (solute carrier family 17 (anion/sugar transporter), member 5): enables, IMP (occurs in lysosomal membrane) PMID:10581036; IEA; ISO PMID:20424173
